Organism: Rattus norvegicus
Source: miEAA, miRBase Seed family mature

microRNAs (1):
rno-miR-3564

microRNA set: GGGAAAU
